Organism: Homo sapiens
Source: Harmonizome dataset Phosphosite Textmining Biological Term Annotations
Set type: biological term
Association: protein-biological term associations by occurrence of biological term in abstracts of publications describing phosphosite on protein
Measurement: association by text-mining

Genes (1098):
CDK2, PDCD10, SHANK3, PYGB, ABCB1, FLOT1, SLITRK1, LLGL2, GSK3A, PPP1R3A, STAT1, LLGL1, RHOA, CACNA1D, CALD1, YWHAH, SLC4A4, CD5, TSC1, DNM1, GJC1, FOS, EEA1, NTRK1, CASR,
ATP2B4, CARD11, F5, KCNA1, DYNLT1, GABRB3, EPHA3, LCK, GPAM, PRKD1, CDCP1, EIF4EBP1, CCT2, CASP2, ADAM17, HDAC4, RET, CHN2, VAMP4, PIK3C3, REM2, ANXA7, PITPNA, COX5B, CYP1A1,
HNRNPL, PILRA, NOS1, AIMP1, GAB2, DBI, DPM1, NTRK2, UBE2J1, STK3, SDC4, THEMIS2, NTSR2, EMD, CD163L1, AHCYL1, PDGFRA, LIMK1, DSTN, ENPP1, ASIC1, PRKAA1, STK39, IGFBP6, KCNK10,
CEACAM1, SP1, KDR, SCN4A, PHB2, PIP5K1B, KCNA2, STK11, PIP4K2A, KRAS, CUEDC2, MAP2K2, SNX18, AQP2, LNPEP, PKD1, PRKCQ, ABCC8, FGD1, CBL, SLC40A1, GJB3, ANP32B, C2CD5, FOXO3,
EXOC7, SYNJ2, CRHR1, NFKBIA, PDC, PITPNM1, MAP3K7, ETV6, NCF1, RGS2, ASGR2, VAV1, AKT2, GRIK2, H2BC15, SH3PXD2A, CNGB3, PIK3R1, PDPK1, PTH1R, DGKK, GNAT1, CDK5R1, CLDN3, SLC4A1,
BDKRB2, RALA, SLC6A2, MYO5A, GEM, TUBB3, ESR1, SPHK1, LIFR, PINK1, EGFR, DAB1, CDH5, CAVIN1, RTN4, EZR, JPH2, CDK4, ROCK2, KCNQ2, NOTCH1, SH3BP2, PRL, GRIN2A, CDK16,
GPM6A, CASK, RAB24, DAG1, TGFBR1, PIM1, OPRM1, NME1, GABRA4, HOXA10, ARRB1, SLC26A4, TEK, ADRB2, NDRG1, MYL12B, LIPE, SCNN1B, SYT2, RAF1, CD34, KCNB1, SORT1, DEF6, STAP2,
CPT1A, STAR, SKAP1, CTNND1, M6PR, ARAP3, GPR15, AURKB, RHOU, RGS4, GABRB1, KCNA3, SMAD2, SNAPIN, SSTR3, PPP1R16B, ARRB2, USO1, YAP1, OPRD1, GRIN1, ADORA2A, SH2D3C, MFN2, STAT2,
BAK1, KCND2, ACACA, IL1A, GRK5, AMPH, CLDN16, SDC1, EIF2AK2, CPEB1, ACE, CD1D, GUCY1B1, ESYT1, SMAD3, WNK1, KLRF1, SPTAN1, BCL2, SLC12A2, F3, ERBB3, ENSA, DLGAP1, EPB41,
COL17A1, CSPG4, SH2B3, ASIC3, PRKG2, ELK1, CD46, KLRC1, TACSTD2, MAPKAPK2, LAT2, SLC29A1, TGFBR2, APBB2, UNC5C, BCL2L11, MUC1, TP63, NPHS1, ABI1, SLC6A4, VCL, CFTR, MME, UTRN,
WWOX, FOXO1, VCPIP1, KCNMA1, GUCY2EP, PARD3, PVR, CACNG2, AKAP12, PANX2, KSR1, NPHP1, DNM1L, FUS, NPM1, GLRA3, LRRC7, CTPS1, CACNA1B, NPR2, KCNH2, ATF1, GP1BA, GABRA1, PSEN1,
NOX4, STK24, GNB1, MAP3K11, PTTG1IP, SLC12A5, SLC2A4, ADRB1, PIP5K1C, KCNJ16, NPY1R, TLR3, MEF2C, CD37, CKAP4, ROR2, FZD3, BMX, OPTN, PLN, C5AR1, DLG4, KCNK2, RGS19, PIK3C2A,
GABRG2, ANXA5, MAPK9, KIDINS220, MAOA, APP, STXBP4, CLIC5, CSF3R, GCSAM, TRIM28, PRDX1, PRDX6, LMNA, CDC37, CCR5, SDC2, COX7C, PTGES3, SLC12A1, FGFR1, TNFRSF1A, LMTK1, MARK3, ASAP3,
PRKAB1, ADAM12, FSCN1, RAPGEF2, PLD2, ARHGDIB, MIP, SPACA1, JAM2, LCP1, SFN, TAOK2, SOCS3, ARFIP1, H3C1, CRKL, ADD3, PPP1R3F, KCNE1, HDAC6, RND3, PKMYT1, GABRB2, GRB10, RPS6,
ETS2, SET, HRAS, SPTA1, SLK, GABBR2, SH2B2, PARL, RPS6KA1, FADD, BRSK1, SYK, INPP5D, GPSM2, SQSTM1, CYBA, CHRNB1, STX17, CLCN1, RAB5A, LRATD1, NUP210, SCNN1G, ALDOC, COX5A,
TRPC5, ITGA4, RUFY1, ATF2, G6PD, G3BP1, PTK2B, FOXA2, DRD1, G6PC1, KCNAB2, SLC22A1, KCNJ11, RIN1, PDCD6IP, MYC, JUN, TBC1D1, UBXN2B, P2RX2, CYTH2, CAMK2B, PTK2, NUMB, CTNNB1,
TFRC, PSTPIP1, STX1B, LMNB2, CYTH3, LDLRAP1, SDC3, SGK1, OCLN, GYS1, BANF1, NR3C1, GBF1, YES1, ERN1, ALK, MAP3K5, SORBS3, RGCC, INSR, LIMA1, TRPM6, TRHR, SLC28A2, AMOTL2,
DCTN1, PTEN, RHO, LRP2, MAPK11, GDPD5, PHOX2A, KCNJ6, SLC6A6, MAPT, STYK1, VANGL2, PTPRA, GP1BB, COL4A3, ATP12A, P2RY2, NHERF4, LEMD3, GJB1, FLRT1, FBXW7, SYN3, CANX, NSMF,
PRKCZ, C3, PACS2, IFI16, AKT3, STAT3, PRKCG, FPR1, IL1R1, TIRAP, DAB2, RASA1, EPHB2, STX1A, CRYAB, SEC63, BAIAP2, TP53BP1, ACLY, PLCB1, VDAC1, ANXA2, ATP1A1, ALOX5, SNCA,
GDI1, L1CAM, MDM2, STMN2, CAV1, SIGLEC10, P2RX3, AKAP13, BTK, RTKN, MPZ, STIM1, PAK4, ANXA1, RABEP1, MAPK10, LATS1, DUOX1, OXSR1, IGF1R, BAX, CLDN7, GRIA4, TUBB, FCGR2A,
SCRIB, MYL7, TIAM1, P2RX7, PTPN1, NR5A1, NF2, P2RX1, MAP2, GPHN, SLC18A2, HGS, TAB2, PACSIN1, AQP1, FLT3, PRPH, MMP14, MC4R, PDE4A, CYTH1, PECAM1, GRIA3, RHBG, CSK,
KCNK3, NFE2L2, TFEB, ADAM22, CCDC50, GJA8, SLC9A1, SLC9A3, FECH, PRKAA2, LILRB2, HSPB1, TSPYL2, MAPK14, RALB, SLC10A2, ARFGEF1, CD4, AGER, PLCG1, LAIR1, GRIA1, FLT1, YWHAZ, CD300LB,
DLG2, EPOR, SH2B1, ITGB2, PRKCD, RRAD, DNM2, SLN, SYT4, RELA, NSF, NSFL1C, GSTA4, LRP6, KCNK9, TRPC4, DOK2, HAVCR2, SCNN1A, MECP2, SYN1, HCN2, SPN, STARD10, KIR2DL1,
MTOR, SIPA1L1, MAVS, CREB1, KAT5, IL2RA, CTNND2, KIF13B, APC, AVPR2, ARHGEF4, RBSN, AXL, ORAI1, GORASP2, ATP6V1A, KCNIP3, CLASP2, NGEF, GRIN2B, RAB5B, GRIK5, PRKCB, CAPN2, COX4I1,
STXBP3, BAD, HTT, PGAP3, SCN5A, PKN1, APPL1, CTLA4, FLNA, ATM, ERBB2, PHB1, DLG1, PDE10A, KCNA4, BMPR2, KCNJ4, GRM5, CALM1, RPS6KA3, IER3, KCNN4, TNK2, STING1, SYTL1,
HCRTR1, USP4, CERT1, LRRC4C, NHERF1, RDX, PPP2R5C, SLC10A1, DYNC1LI1, PODXL, BECN1, ITPR1, RPS6KB2, ECE1, OSBP, KARS1, KCNJ10, SLC6A1, NEU3, RAB11FIP2, PICK1, TJP1, ITCH, PITPNB, SHC1,
BACE1, DYNC1I1, CRK, DMBT1, DPYSL2, CA9, PIKFYVE, PRKN, ADRA2A, NOXA1, EPS15, CD79A, ITGB7, ZAP70, SLC23A2, LYN, MAPK8, GAD2, CDC25C, REM1, RYR1, DGKD, IRS1, BIK, TNIP1,
RPS6KA2, RGS9, TAGLN, IL6ST, ETS1, LPXN, SORL1, RASGRF1, KLC2, WASL, NEDD4L, NR0B2, TRIP10, ICAM1, LIME1, ARHGEF7, ECT2, KIRREL1, PACS1, CLTC, KCNK18, MYL9, EPHA8, AP2M1, IRF8,
ATP4A, GRIK1, CPLX1, GOLGA2, NDFIP2, IFNAR1, ARHGAP24, EIF2S1, CD3E, RAB3IP, CABP4, CLEC1B, RPH3A, IRF3, PRKACA, CACNB2, CD19, FPR2, RHOQ, PAK1, BRAF, MYOM1, PRKCE, SLC1A1, BASP1,
PPP1R9B, CDK5, CDK5R2, JAK1, PTPN7, LASP1, RYR2, VAV2, PPP1R1B, EPHA4, CLDN2, GAPDH, DNER, SNTA1, PDIA6, SYNGAP1, CD28, PTGIR, IQGAP2, ITPR3, PITPNC1, VCP, CLCN3, CNP, PI4KB,
PROM1, GRK2, PTPN3, STAT5A, CSF2RB, SPHK2, ASIC2, RPE65, CABS1, IKBKB, PKD2, GAB1, MYD88, EIF2AK3, TACC3, MYL2, MAP4K1, LIMK2, PPP1R1A, NGFR, KCND3, CD226, CBLB, WASF2, CUL5,
CD84, MSN, SIRPA, VIM, PPP2CA, SNCB, AGTR2, RASGRF2, MAP2K1, MPL, DBNL, NDUFA1, AKT1, ADAM15, PDHA1, PTPN11, SELP, HAVCR1, ARHGDIA, MARK2, ITGB4, SCG5, SLC18A3, CNN3, KRT8,
VASP, VAMP7, LAT, HK2, SLC12A3, FRS2, PXN, RGS16, MUSK, BMF, CRMP1, GAP43, SNAP25, KCNA5, HMOX1, PTPRE, STAT6, LGR5, LY9, BNIP3, JAK2, ENPP3, TICAM2, GGA3, CLDN1,
SNAP23, KCNC4, SRR, STMN1, KIF2C, HCN4, ABCG2, TRAF2, DOK1, ITGB3, FOXO4, SLC4A3, SYT1, USP8, MAPK1, CEBPB, PAM, AP4E1, BEST1, MET, IRF1, AKT1S1, TNNI3, TARDBP, ZFYVE28,
CAMK2A, H3-3B, AFDN, CD33, DGKA, PRKCA, PDCL, CSF1R, GRM3, NPPA, THEM4, KRT18, PPP1CA, CLNS1A, KCNQ3, DCX, RACK1, MAPK7, TMPO, SRC, SCN2A, CDK1, DAPP1, PDGFRB, SLC12A6,
PLSCR1, ITGB1, NEK9, CORO7, ARAF, SPRY2, AQP9, PEAR1, MPIG6B, FGF2, CD200R1, HPSE, TSC2, PLA2G6, ADD1, CD247, EPHB1, STK26, MITF, PAK2, MBP, SPRED1, STXBP2, P2RY4, NOS3,
KIT, KCNE2, RASGRP1, RAPGEF1, MCC, TH, HCLS1, SMPD1, GRIA2, ICAM3, RB1, VIPR1, CTTN, VAMP2, AAK1, CAV2, PRKD3, KCNQ1, GAD1, CD3G, RAB11FIP3, STAT5B, SGK3, PLA2G4A, SLC6A3,
AURKA, CROCC, EFHD2, NUAK1, PPP1R12A, EXOC4, KCNJ12, TCP1, FAS, TIAM2, TRPM7, GIT1, SPRED2, SPTB, MARCKS, KCNJ2, AVEN, LMNB1, SLC38A3, PGRMC1, TRPV5, TOM1L1, LCP2, TRPV4, AP2B1,
SIK1, MT-CO2, NPR1, GJA1, TPD52, FGFR3, INPPL1, TPM1, EFNB1, CLCN2, STRAP, STK38, MVB12B, DMTN, CLDN4, CDC42, MYO6, CHUK, F2R, FCRL3, RPS6KA5, PDZK1, CD22, WNK4, CD6,
STXBP1, SVIL, KCNN2, CAD, PLIN1, FYN, GLI1, PLK2, CYCS, SYN2, TGFBR3, VAV3, HBEGF, STK4, GORASP1, KDELR1, TP53, SH3BP4, NOX5, GRID2, PLCG2, CCKBR, CLTB, FXYD1, OLIG1,
SCN1B, ATP7A, SLC14A2, IFNAR2, IRAK1, BCAR1, THOC5, TRPC6, DCC, DNAJC5, CYP2E1, GHRL, PKDCC, FLOT2, ENAH, TRPV1, TCF3, CACNA1C, H2AX, ADD2, MEP1B, PTPN5, GGA1, CHRNA7, RGS10,
MAPK3, GLRB, HSPB6, CNGA1, CEBPA, RAB11FIP5, PPARG, PTPN6, PARD3B, CD300LF, MARCKSL1, ITGB1BP1, SLC3A2, RAB4A, IL9R, WWTR1, NOLC1, SLC1A2, GOLGA3, KCNQ4, SIT1, CTBP1, PAG1, NCSTN, STOM,
PRKCI, AQP5, TJP2, EPHA2, PKM, CXCR4, MCU, GMFG, ARHGEF2, NCF4, TBC1D4, RAC1, MYLK, GRIP1, RPS6KB1, GSK3B, CD44, WAS, CLDN5, LY6G6F, PLD1, TRPC3, CFL1, SDCBP, CALY,
BLVRA, AQP4, MTSS1, MAGI1, AGTR1, KCNJ1, CDH1, TRIP6, PSEN2, RASGRP3, HTRA2, LRP1, CCDC88A, SLC5A6, ELAVL1, AKAP1, FASN, SSTR2, PTPRR, BAIAP2L1, WASF1, PPP1R14A, MC1R

Gene set: membrane
Double layer of lipid molecules that encloses all cells, and, in eukaryotes, many organelles; may be a single or double lipid bilayer; also includes associated proteins. (Gene Ontology, GO_0016020)
